RP11-517B11.7
Homo sapiens, miEAA, NPInter mature

microRNAs (3):
hsa-miR-106a-3p, hsa-miR-138-2-3p, hsa-miR-145-3p
